Organism: Schizosaccharomyces pombe
Source: PomBase single-locus phenotype annotations

Genes whose perturbation gives this phenotype (20):
- swi1 (replication fork protection complex subunit Swi1): swi1delta (deletion, cell growth assay) PMID:32034465
- rad51 (RecA family recombinase RAD51): rad51delta (deletion, cell growth assay) PMID:32034465
- rad26 (ATR checkpoint kinase regulatory subunit Rad26): rad26delta (deletion, cell growth assay) PMID:32034465
- rad16 (DNA repair endonuclease XPF): rad16delta (deletion, cell growth assay) PMID:32034465
- wss1 (DNA repair WLM domain metallopeptidase Wss1): wss1delta (deletion, cell growth assay) PMID:32034465
- pso2 (DNA 5' exonuclease): pso2delta (deletion, cell growth assay) PMID:32034465
- nth1 (DNA endonuclease III): nth1delta (deletion, cell growth assay) PMID:32034465
- rev3 (DNA polymerase zeta catalytic subunit Rev3): rev3delta (deletion, cell growth assay) PMID:32034465
- adh1 (alcohol dehydrogenase Adh1): adh1delta (deletion, cell growth assay) PMID:32034465
- apn2 (DNA-(apurinic or apyrimidinic site) lyase APN2): apn2delta (deletion, cell growth assay) PMID:32034465
- chl1 (ATP-dependent DNA helicase Chl1): chl1delta (deletion, cell growth assay) PMID:32034465
- kpa1 (DinB-like DNA repair polymerase kappa): kpa1delta (deletion, cell growth assay) PMID:32034465
- rad3 (ATR checkpoint kinase Rad3): rad3delta (deletion, cell growth assay) PMID:32034465
- atd1 (aldehyde dehydrogenase): atd1delta (deletion, cell growth assay) PMID:32034465
- fmd1: fmd1delta (deletion, cell growth assay) PMID:32034465
- fan1 (fanconi-associated nuclease 1): fan1delta (deletion, cell growth assay) PMID:32034465
- wss2 (ubiquitin/metalloprotease fusion protein): wss2delta (deletion, cell growth assay) PMID:32034465
- rad52 (DNA recombination mediator Rad52 (previously Rad22)): rad52delta (deletion, cell growth assay) PMID:32034465
- swi10 (DNA repair endonuclease non-catalytic (ERCC1) subunit Swi10): swi10delta (deletion, cell growth assay) PMID:32034465
- fml1 (ATP-dependent 3' to 5' DNA helicase): fml1delta (deletion, cell growth assay) PMID:32034465

Phenotype: sensitive to formaldehyde
A phenotype observed in the vegetative growth phase of the life cycle in which cells show increased sensitivity to formaldehyde. Cells stop growing (and may die) at a concentration of formaldehyde that allows wild type cells to grow.
Identifier: FYPO:0007330
Synonyms: hypersensitive to formaldehyde; sensitive to formaldehyde during vegetative growth
Parent terms: is a increased sensitivity to chemical during vegetative growth
